Structure: embryo (part 13 of 14)
Species: Mus musculus
Database: Alliance of Genome Resources curated wild-type expression
Identifier: EMAPA:16039
Parent terms: part of mouse; part of conceptus
Child terms with annotated genes: inner cell mass (905); epiblast (183); body cavity or lining (927); embryo endoderm (455); embryo ectoderm (9608); embryo mesoderm (699); primitive streak (356); organ system (15380); branchial arch (1549); tail bud (85); epithelium (5537); mesendoderm (34); connective tissue (2614); organ (14810); embryo mesenchyme (4473); body region (13315)
Aspect: anatomical structure
Further genes annotated only to more specific terms: 9537

Genes expressed here, continued:
- Ptprg (protein tyrosine phosphatase receptor type G): (TS13, RNA in situ) PMID:18973680; (TS11, RNA in situ) PMID:18973680
- Adarb1: (TS15, RNA in situ) PMID:12466855
- Vps39: (TS09, RT-PCR) PMID:20961651; (TS23, northern) PMID:20961651; 6 more
- D11Pas56: (TS22, RT-PCR) PMID:12383505; (TS17, RT-PCR) PMID:12383505
- Agr2: (TS10, northern) PMID:9790916; (TS23, northern) PMID:9790916; 3 more
- A030001O10Rik (RIKEN cDNA A030001O10 gene): (TS24, RNA in situ) PMID:15226823
- Tiam2 (T cell lymphoma invasion and metastasis 2): (TS10, northern) PMID:10364228; (TS23, northern) PMID:10364228; 2 more
- Gjc1: (TS13, knock-in reporter) PMID:11922902; (TS13, immunohistochemistry) PMID:11922902
- Myo1h: (TS20, knock-in reporter) PMID:24194600; (TS24, RNA in situ) PMID:15226823
- Mtmr3: (TS20, knock-in reporter) PMID:24194600
- Mir199a-1: (TS17, RNA in situ) PMID:16369549; (TS19, northern) PMID:18985749
- Tyrobp: (TS23, RNA in situ) PMID:21267068
- Ing1: (TS25, northern) PMID:10542254; (TS10, northern) PMID:10542254; 6 more
- Slc19a2: (TS23, RT-PCR) PMID:12031504; (TS10, RT-PCR) PMID:12031504; 2 more
- Kdm2b: (TS13, RT-PCR) PMID:25463925; (TS15, RT-PCR) PMID:25463925; 3 more
- Mis18a: (TS13, RT-PCR) PMID:12466854; (TS20, RT-PCR) PMID:12466854; 3 more
- Ptprj: (TS20, immunohistochemistry) PMID:9823776
- Rpl23a: (TS15, western) PMID:34752747
- Hira: (TS10, northern) PMID:9063745; (TS18, RT-PCR) PMID:9063745; 16 more
- Sprr3: (TS20, knock-in reporter) PMID:24194600
- Grwd1: (TS23, RNA in situ) PMID:21267068
- Sema3c: (TS24, northern) PMID:7748561; (TS17, northern) PMID:7748561; 5 more
- Parp2 (poly (ADP-ribose) polymerase family, member 2): (TS15, RT-PCR) PMID:26110280
- Ift122: (TS19, RT-PCR) PMID:25294941
- Cux1: (TS13, northern) PMID:7910552; (TS17, northern) PMID:7910552; 9 more
- Lmnb2: (TS11, RT-PCR) PMID:15232008
- Rxrg (retinoid X receptor gamma): (TS19, northern) PMID:8199055; (TS11, RT-PCR) PMID:10753524; 11 more
- Prelid1: (TS11, RNA in situ) PMID:18973680; (TS23, northern) PMID:22666421; 5 more
- Atp6v0b: (TS23, RT-PCR) PMID:11441017; (TS10, RT-PCR) PMID:11441017; 2 more
- Nf1: (TS21, RT-PCR) PMID:8314000; (TS21, northern) PMID:7568895; 38 more
- Ppp1r2: (TS17, western) PMID:26558779; (TS19, RNA in situ) PMID:26238476
- Mphosph9: (TS15, RT-PCR) PMID:20178780
- Scube1: (TS20, northern) PMID:11087664; (TS19, RNA in situ) PMID:26238476
- 4930513N10Rik: (TS12, RNA in situ) PMID:22008794
- Dach1: (TS25, northern) PMID:10502110; (TS22, northern) PMID:10502109; 16 more
- Copb2: (TS24, RNA in situ) PMID:15226823
- Mir101a: (TS15, RNA in situ) PMID:16369549; (TS17, RNA in situ) PMID:16369549
- A2m: (TS11, RT-PCR) PMID:21858045; (TS26, northern) PMID:7514554; 3 more
- Plp1: (TS22, RNA in situ) PMID:9373029; (TS15, RT-PCR) PMID:32353175; 2 more
- Akap8: (TS19, western) PMID:16751186
- Impact: (TS10, northern) PMID:9256468; (TS18, northern) PMID:9256468; 3 more
- Tbx15: (TS20, northern) PMID:9693034; (TS22, northern) PMID:9693034; 2 more
- Klf3: (TS20, western) PMID:23874215; (TS17, RNA in situ) PMID:26238476; 2 more
- Rab27b (RAB27B, member RAS oncogene family): (TS20, knock-in reporter) PMID:24194600
- Ndufb8: (TS08, western) PMID:26004228
- Mzt1: (TS24, RNA in situ) PMID:15226823
- Zfyve9: (TS12, RNA in situ) PMID:25170969; (TS13, RNA in situ) PMID:25170969; 5 more
- Csrnp1: (TS22, northern) PMID:17726538
- Ubxn8: (TS18, northern) PMID:9931425; (TS23, northern) PMID:9931425; 2 more
- Zscan5b: (TS10, RT-PCR) PMID:31155506; (TS25, RT-PCR) PMID:31155506; 2 more
- Flt1 (FMS-like tyrosine kinase 1): (TS22, RT-PCR) PMID:15613470; (TS23, RT-PCR); 21 more
- Parg: (TS20, knock-in reporter) PMID:24194600
- Tfdp1: (TS13, immunohistochemistry) PMID:12588846; (TS17, western) PMID:12588846; 8 more
- Ppp4r2: (TS20, knock-in reporter) PMID:24194600
- Acvr1: (TS25, northern) PMID:12054694; (TS21, northern) PMID:7577669; 7 more
- St7l: (TS23, RT-PCR) PMID:12060862; (TS25, RT-PCR) PMID:12060862; 2 more
- Ywhah: (TS23, RT-PCR)
- Cyfip1: (TS11, RNA in situ) PMID:9756361
- Sfxn1: (TS23, RNA in situ) PMID:21267068; (TS20, knock-in reporter) PMID:24194600
- Kpna3: (TS20, western) PMID:17654710
- Pros1: (TS19, RT-PCR) PMID:11154109; (TS22, RT-PCR) PMID:11154109; 6 more
- Tcea1 (transcription elongation factor A (SII) 1): (TS18, northern) PMID:9685180; (TS23, northern) PMID:9685180; 3 more
- Suclg1: (TS26, RT-PCR) PMID:28609438; (TS17, RT-PCR) PMID:28609438
- Sp4: (TS14, RNA in situ) PMID:8660867; (TS20, knock-in reporter) PMID:11532028
- Ndst3: (TS23, RT-PCR) PMID:11087757; (TS18, RT-PCR) PMID:11087757; 3 more
- Suv39h1: (TS17, northern) PMID:11094092; (TS21, northern) PMID:11094092; 10 more
- Cd84: (TS17, RT-PCR) PMID:11401431
- S1pr3: (TS17, RT-PCR) PMID:16434032; (TS13, RT-PCR) PMID:16434032; 6 more
- Tlr3: (TS17, RT-PCR) PMID:29330412; (TS19, RT-PCR) PMID:29330412
- Tmlhe: (TS17, RT-PCR) PMID:17408883; (TS20, RNA in situ) PMID:17408883; 4 more
- Mrpl54: (TS13, RT-PCR) PMID:32987154; (TS11, RT-PCR) PMID:32987154
- Cxcl2: (TS23, RT-PCR) PMID:11444905; (TS19, RT-PCR) PMID:11444905; 4 more
- Brsk1: (TS23, northern) PMID:19648910; (TS25, northern) PMID:19648910; 2 more
- Cthrc1: (TS18, northern) PMID:18779865; (TS23, northern) PMID:18779865; 6 more
- Arid1a (AT-rich interaction domain 1A): (TS20, western) PMID:16287714; (TS13, western) PMID:21647563; 7 more
- Mfsd11: (TS22, immunohistochemistry) PMID:27272503
- Cdkn1c: (TS21, knock-in reporter) PMID:28196404; (TS21, western) PMID:11677056; 29 more
- Fbxl12: (TS21, western) PMID:26124079; (TS23, RT-PCR) PMID:26124079; 6 more
- Slc39a13: (TS14, RT-PCR) PMID:33230114; (TS12, RT-PCR) PMID:33230114
- 4833420G17Rik: (TS13, RNA in situ) PMID:18973680; (TS11, RNA in situ) PMID:18973680
- Mir206: (TS15, RNA in situ) PMID:16369549; (TS19, northern) PMID:16582102; 3 more
- Aff3: (TS25, northern) PMID:12079280; (TS23, northern) PMID:12079280; 2 more
- Trim63: (TS13, RNA in situ) PMID:22008794
- Scrib: (TS13, RNA in situ) PMID:12499390; (TS13, RT-PCR) PMID:12499390; 4 more
- Sst: (TS17, RNA in situ) PMID:15998744; (TS15, RT-PCR) PMID:1811941; 10 more
- Gpr151: (TS10, northern) PMID:15111018; (TS23, northern) PMID:15111018; 2 more
- Kctd5: (TS13, RNA in situ) PMID:42093611; (TS13, RNA in situ); 3 more
- Sel1l: (TS19, RT-PCR) PMID:20197277; (TS20, RT-PCR) PMID:20170518; 1 more
- Hmgcr: (TS17, RNA in situ) PMID:12829805
- Iapp (islet amyloid polypeptide): (TS22, RT-PCR) PMID:10078553; (TS23, RT-PCR) PMID:10078553; 1 more
- Robo2: (TS23, RT-PCR) PMID:27460642
- Sox17: (TS11, western) PMID:11973269; (TS16, RT-PCR) PMID:28577909
- Spa17: (TS18, RT-PCR) PMID:11415432; (TS23, RT-PCR) PMID:11415432; 4 more
- Tmsb10: (TS25, RT-PCR) PMID:19233202; (TS15, RNase protection) PMID:8925915; 14 more
- Get1: (TS15, RNA in situ) PMID:12466855
- Igf2r: (TS17, RT-PCR) PMID:15215868; (TS17, RT-PCR) PMID:20168089; 29 more
- Fbxo38: (TS25, northern) PMID:14729953; (TS18, northern) PMID:14729953; 1 more
- Etv4: (TS13, RNA in situ) PMID:20122914; (TS13, RNA in situ) PMID:11578874; 7 more
- Mrpl22: (TS20, knock-in reporter) PMID:24194600; (TS11, RT-PCR) PMID:32987154; 9 more
- Ifih1: (TS15, RT-PCR) PMID:39094818
- Ccn5: (TS16, immunohistochemistry) PMID:18481203; (TS14, immunohistochemistry) PMID:18481203; 5 more
- Gdnf: (TS23, RT-PCR); (TS19, RT-PCR) PMID:29483821
- Eloa: (TS24, northern) PMID:17170753; (TS09, northern) PMID:17170753; 14 more
- Sarnp: (TS06, knock-in reporter) PMID:26142281
- BE949265: (TS24, RNA in situ) PMID:15226823
- Gli2: (TS17, western) PMID:28673820; (TS17, western) PMID:33895473; 31 more
- Rara: (TS19, western) PMID:1283441; (TS20, western) PMID:1283441; 28 more
- P3h1: (TS18, RT-PCR) PMID:19652424; (TS25, RT-PCR) PMID:19652424; 3 more
- Cenpk: (TS24, RNA in situ) PMID:15226823
- Arl4d: (TS10, northern) PMID:12414990; (TS18, northern) PMID:12414990; 2 more
- Ptbp1: (TS11, immunohistochemistry) PMID:21423341; (TS20, RT-PCR) PMID:18061163; 7 more
- Mrps22: (TS20, knock-in reporter) PMID:24194600; (TS13, RT-PCR) PMID:32987154; 12 more
- Plod3: (TS18, northern) PMID:16996725; (TS10, northern) PMID:16996725; 3 more
- Notch4 (notch 4): (TS19, RT-PCR) PMID:9189758; (TS21, RT-PCR) PMID:9189758; 8 more
- Suz12 (SUZ12 polycomb repressive complex 2 subunit): (TS15, northern) PMID:19535498; (TS08, northern) PMID:19535498; 20 more
- Shox2: (TS17, RNA in situ) PMID:20510229; (TS18, northern) PMID:8855241; 4 more
- Med1: (TS23, RT-PCR) PMID:22982455; (TS20, northern) PMID:12093747; 13 more
- D11Pas27: (TS17, RT-PCR) PMID:12383505; (TS22, RT-PCR) PMID:12383505
- Nudcd2: (TS23, RNA in situ) PMID:21267068
- Tkt: (TS23, RT-PCR)
- Pspc1: (TS22, RNA in situ) PMID:23308148
- Bcor: (TS26, RT-PCR) PMID:17344103; (TS25, RT-PCR) PMID:17344103; 7 more
- Vegfd: (TS17, RT-PCR) PMID:15882861; (TS22, RNA in situ) PMID:10208880
- Apoc1: (TS21, RT-PCR) PMID:19047629
- Rab23 (RAB23, member RAS oncogene family): (TS17, RNA in situ) PMID:11449277
- Tmprss3: (TS26, RT-PCR) PMID:12393794
- Neurog3: (TS17, RT-PCR) PMID:18769639; (TS20, RT-PCR) PMID:18769639
- Popdc2: (TS14, RT-PCR) PMID:27217161
- Pou6f1: (TS24, northern) PMID:8463278; (TS16, northern) PMID:8463278; 3 more
- Asz1: (TS15, RT-PCR) PMID:26576615
- Pkd2: (TS12, RNA in situ) PMID:12062060; (TS13, RNA in situ) PMID:18973680; 8 more
- Hoxc13 (homeobox C13): (TS17, RT-PCR) PMID:33257809; (TS22, RT-PCR) PMID:19772620; 3 more
- Zdhhc13 (zinc finger, DHHC domain containing 13): (TS15, RNA in situ) PMID:25478910; (TS13, RNA in situ) PMID:25478910; 1 more
- Ctnnal1 (catenin alpha like 1): (TS17, RT-PCR) PMID:32258033
- Pomt2: (TS10, northern) PMID:18490429; (TS17, RNA in situ) PMID:18490429; 3 more
- Star: (TS13, RT-PCR) PMID:18583422; (TS15, RT-PCR) PMID:18583422
- Zfp239: (TS15, RNA in situ) PMID:14613977; (TS12, RNA in situ) PMID:14613977; 3 more
- Med30: (TS19, RNA in situ) PMID:26238476
- Lats1: (TS15, RT-PCR) PMID:19289085
- Slc19a1: (TS15, RT-PCR) PMID:12466854; (TS15, immunohistochemistry) PMID:12887734; 8 more
- Slc7a1: (TS12, RT-PCR) PMID:9334265; (TS21, RNA in situ) PMID:9334265
- Ccr3 (C-C motif chemokine receptor 3): (TS19, RT-PCR) PMID:9365121
- Skic2: (TS23, RNA in situ) PMID:21267068
- Cetn1: (TS06, immunohistochemistry) PMID:22851319
- Mpl: (TS12, RT-PCR) PMID:12393382; (TS12, RT-PCR) PMID:17634189; 7 more
- Wasf2: (TS10, RT-PCR) PMID:12856283; (TS25, RT-PCR) PMID:12856283; 3 more
- Msh5: (TS23, RT-PCR) PMID:10556423; (TS18, RT-PCR) PMID:10556423; 2 more
- Zfpm2: (TS23, northern) PMID:9927674; (TS18, northern) PMID:9927674; 1 more
- Bicd2: (TS17, western) PMID:20360680
- Luc7l: (TS15, RT-PCR) PMID:18425126; (TS23, RT-PCR) PMID:15474286
- Eps8: (TS24, RNA in situ) PMID:14565974; (TS17, RNA in situ) PMID:14565974
- Zmiz1: (TS15, RNA in situ) PMID:18053775; (TS11, RNA in situ) PMID:18053775
- Arl8b: (TS13, western) PMID:28827407
- Drap1 (DR1 associated protein 1): (TS10, RNA in situ) PMID:22669107
- Dnmt1 (DNA methyltransferase 1): (TS22, northern) PMID:9887097; (TS13, northern) PMID:9887097; 23 more
- Macf1: (TS22, RNA in situ) PMID:10601340
- Zbtb7b: (TS24, RNase protection) PMID:8702912; (TS22, RNase protection) PMID:8702912; 7 more
- Cst3: (TS10, immunohistochemistry) PMID:20093401
- Ccnb1ip1 (cyclin B1 interacting protein 1): (TS23, RT-PCR) PMID:17784788; (TS10, RT-PCR) PMID:17784788; 3 more
- Bcl2: (TS23, RT-PCR); (TS15, RT-PCR) PMID:11290297; 11 more
- H60a: (TS10, RT-PCR) PMID:10894171
- Eya2: (TS18, northern) PMID:9049631; (TS25, northern) PMID:9049631; 3 more
- Nfkbib: (TS21, immunohistochemistry) PMID:15923614
- E130006D01Rik: (TS12, RT-PCR) PMID:31784461
- Nprl3: (TS18, northern) PMID:8838797; (TS10, northern) PMID:8838797; 2 more
- Hnf1a: (TS25, RNA in situ) PMID:1685988
- Gart: (TS15, RT-PCR) PMID:12466854; (TS20, RT-PCR) PMID:12466854; 2 more
- Ina: (TS11, RNA in situ) PMID:18973680; (TS13, RNA in situ) PMID:18973680; 2 more
- Tbcb: (TS06, northern) PMID:17217416; (TS22, northern) PMID:17217416; 6 more
- Cited2: (TS10, RNA in situ) PMID:9533950; (TS23, northern) PMID:9533950; 5 more
- Gabbr1 (gamma-aminobutyric acid type B receptor subunit 1): (TS24, RNA in situ) PMID:15226823
- Pwp2: (TS15, RT-PCR) PMID:12466854; (TS15, RNA in situ) PMID:12466855
- Hand2: (TS19, RNA in situ) PMID:26238476; (TS12, RT-PCR) PMID:31784461; 12 more
- Ctss: (TS23, RNA in situ) PMID:21267068
- Slco4c1: (TS12, RT-PCR) PMID:21305474
- Vdac1: (TS17, western) PMID:35858425; (TS14, immunohistochemistry) PMID:17049929; 2 more
- Txndc5: (TS13, RNA in situ) PMID:18973680; (TS11, RNA in situ) PMID:18973680
- Hmgn5: (TS18, northern) PMID:10692437; (TS25, northern) PMID:10692437; 2 more
- Mef2b: (TS13, RT-PCR) PMID:9162005; (TS14, RT-PCR) PMID:9162005
- Hbb: (TS15, northern) PMID:9887097; (TS22, northern) PMID:9887097
- Coq7: (TS19, northern) PMID:11585841; (TS15, western) PMID:11716496
- Leng9 (leukocyte receptor cluster (LRC) member 9): (TS15, RT-PCR) PMID:30070635
- Myadm (myeloid-associated differentiation marker): (TS11, RT-PCR) PMID:9811942
- Wtap: (TS09, knock-in reporter) PMID:18224709; (TS08, knock-in reporter) PMID:18224709; 5 more
- Flvcr1 (feline leukemia virus subgroup C cellular receptor 1): (TS23, RT-PCR) PMID:36631598; (TS21, RT-PCR) PMID:36631598; 3 more
- Cxcr4: (TS11, northern) PMID:8962122; (TS17, RT-PCR) PMID:12900445; 6 more
- Mapt: (TS19, knock-in reporter) PMID:36779913
- Magea10 (MAGE family member A10): (TS10, RT-PCR)
- Mirlet7f-1: (TS17, RNA in situ) PMID:16369549; (TS15, RNA in situ) PMID:16369549
- Slc35f5: (TS24, RNA in situ) PMID:15226823; (TS23, RNA in situ) PMID:21267068
- Mdk: (TS21, northern) PMID:3355557; (TS15, northern) PMID:3355557; 11 more
- Rraga: (TS24, RNA in situ) PMID:15226823
- Fam3d: (TS10, northern) PMID:9032278
- Myd88: (TS19, RT-PCR) PMID:25456137
- Gjb3: (TS12, RNA in situ) PMID:27747433; (TS13, RNA in situ) PMID:27747433
- Epha5: (TS14, knock-in reporter) PMID:19326470
- Lrig3: (TS13, RNA in situ) PMID:18973680; (TS13, RNA in situ) PMID:22008794; 1 more
- Keg1: (TS20, knock-in reporter) PMID:24194600
- Mir320 (microRNA 320): (TS16, RT-PCR) PMID:17597072
- Rilpl2: (TS20, knock-in reporter) PMID:24194600; (TS15, RNA in situ) PMID:20178780; 1 more
- Frrs1l: (TS20, knock-in reporter) PMID:27236917
- Pcyt1a: (TS19, RT-PCR) PMID:15798219; (TS25, northern) PMID:12842190; 8 more
- Nagk: (TS23, northern) PMID:10824116; (TS10, northern) PMID:10824116; 3 more
- Slc43a1 (solute carrier family 43, member 1): (TS13, RNA in situ) PMID:25872869; (TS22, RNA in situ) PMID:25872869
- Ros1: (TS23, RNase protection) PMID:1638975
- Hexim1: (TS17, RNA in situ) PMID:15172687; (TS15, RNA in situ) PMID:15172687
- Samd1: (TS13, RT-PCR) PMID:36810619; (TS20, RT-PCR) PMID:36810619; 2 more
- Cma1: (TS15, northern) PMID:16777228; (TS23, northern) PMID:16777228; 16 more
- Cd22: (TS23, RT-PCR)
- Agpat4: (TS26, RT-PCR) PMID:26759825; (TS22, RT-PCR) PMID:26759825; 1 more
- Cdx4: (TS14, immunohistochemistry) PMID:7902125; (TS13, western) PMID:19328777; 14 more
- Ndc1: (TS17, RT-PCR) PMID:24045954
- Dsc2: (TS23, RT-PCR)
- Tpbg: (TS11, RNA in situ) PMID:18973680; (TS13, RNA in situ) PMID:18973680
- Abcb9: (TS15, RT-PCR) PMID:20178780; (TS15, RNA in situ) PMID:20178780
- Fat1: (TS19, RNA in situ) PMID:10741417
- H3c7: (TS13, RNA in situ) PMID:18973680; (TS11, RNA in situ) PMID:18973680
- Nup133: (TS15, western) PMID:18539113
- Sf1: (TS22, RT-PCR) PMID:17900258; (TS20, RT-PCR) PMID:17900258; 1 more
- Trdn: (TS26, RT-PCR) PMID:15777620
- Wnt2: (TS09, RT-PCR) PMID:15880404; (TS17, RNA in situ) PMID:35831952; 11 more
- Fzd1: (TS11, RT-PCR) PMID:17576136; (TS23, RT-PCR) PMID:17064353; 6 more
- Klk8: (TS13, RNA in situ) PMID:18973680; (TS14, RT-PCR) PMID:20152175; 1 more
- Rarb: (TS13, RNA in situ) PMID:10842077; (TS11, RNA in situ) PMID:1849812; 33 more
- Pcnx3: (TS24, RNA in situ) PMID:15226823
- Hbs1l: (TS15, RT-PCR) PMID:30707697
- Kif3b (kinesin family member 3B): (TS19, RT-PCR) PMID:25294941; (TS15, western) PMID:9865700; 2 more
- Aff2: (TS10, northern) PMID:9467002; (TS25, northern) PMID:9467002; 4 more
- Ccl11: (TS19, RT-PCR) PMID:9365121
- Gng5: (TS23, RNA in situ) PMID:21267068
- Ripk3: (TS10, northern) PMID:10490590; (TS25, northern) PMID:10490590; 3 more
- Prdx5 (peroxiredoxin 5): (TS15, northern) PMID:10753630; (TS17, northern) PMID:10753630; 2 more
- Taf2: (TS15, RT-PCR) PMID:27026076
- Cd163: (TS21, RT-PCR) PMID:36139418
- Lif: (TS12, RNase protection) PMID:7689430; (TS13, RNase protection) PMID:7689430
- Rdh5: (TS13, RT-PCR) PMID:10753524; (TS23, RT-PCR) PMID:9539749; 6 more
- Dnmt3b: (TS23, northern) PMID:12801642; (TS21, northern) PMID:12801642; 28 more
- Mrpl53 (mitochondrial ribosomal protein L53): (TS13, RT-PCR) PMID:32987154; (TS11, RT-PCR) PMID:32987154
- Sycp1: (TS15, RT-PCR) PMID:21057502
- Tinf2: (TS11, RT-PCR) PMID:9811942
- 9430015G10Rik: (TS06, knock-in reporter) PMID:26142281
- Ypel3 (yippee like 3): (TS12, RT-PCR) PMID:26334721
- Aurka: (TS15, RT-PCR) PMID:25084151; (TS25, northern) PMID:9205101; 6 more
- Sobp: (TS18, RT-PCR) PMID:18579736; (TS25, RT-PCR) PMID:18579736; 2 more
- Mark3 (MAP/microtubule affinity regulating kinase 3): (TS24, RNA in situ) PMID:15226823
- Mageb5: (TS10, RT-PCR)
- Ifitm1: (TS23, RT-PCR) PMID:18505827; (TS25, RT-PCR) PMID:18505827
- Pappa2: (TS20, western) PMID:23457539
- Kif15: (TS24, RNA in situ) PMID:15226823
- Fxyd5 (FXYD domain-containing ion transport regulator 5): (TS23, northern) PMID:9032278; (TS18, northern) PMID:9032278; 2 more
- Sele: (TS19, RT-PCR) PMID:37930129; (TS19, western) PMID:37930129
- Tal1: (TS11, RT-PCR) PMID:19801444; (TS11, RT-PCR) PMID:10529424; 6 more
- Bach2: (TS21, northern) PMID:8887638; (TS25, northern) PMID:8887638; 1 more
- Ndfip1: (TS24, RNA in situ) PMID:15226823
- Pfn1: (TS23, knock-in reporter) PMID:17049405; (TS25, western) PMID:7720072; 10 more
- Tgfa: (TS24, RNA in situ) PMID:15226823; (TS23, RT-PCR); 1 more
- Plcg1: (TS23, RT-PCR); (TS15, knock-in reporter) PMID:11744703; 1 more
- Iqgap2: (TS23, northern) PMID:15457341; (TS10, northern) PMID:15457341; 2 more
- Slc38a4: (TS11, RT-PCR) PMID:31570606; (TS23, RNA in situ) PMID:21267068; 2 more
- Zfp24: (TS25, northern) PMID:10542327; (TS18, northern) PMID:10542327; 6 more
- Arnt2 (aryl hydrocarbon receptor nuclear translocator 2): (TS19, northern) PMID:8657146; (TS21, RNA in situ) PMID:9545558
- Ednra: (TS15, RNA in situ) PMID:12413905; (TS18, RT-PCR) PMID:10194519; 4 more
- Mir196b: (TS10, northern) PMID:15105502; (TS25, northern) PMID:15105502; 2 more
- Map3k1 (mitogen-activated protein kinase kinase kinase 1): (TS23, RT-PCR); (TS23, knock-in reporter) PMID:12941696
- Vps35: (TS09, RT-PCR) PMID:8678978; (TS15, RT-PCR) PMID:8678978; 3 more
- Slc52a3: (TS17, immunohistochemistry) PMID:26976849; (TS13, immunohistochemistry) PMID:26976849
- Dsg4 (desmoglein 4): (TS10, RT-PCR) PMID:12787123; (TS25, RT-PCR) PMID:12787123; 2 more
- Ppid: (TS23, RNA in situ) PMID:21267068
- Spin2c: (TS20, knock-in reporter) PMID:24194600
- Trrap: (TS13, RNA in situ) PMID:18973680; (TS11, RNA in situ) PMID:18973680
- Dlx1: (TS17, RNA in situ) PMID:20510229
- Eya1: (TS21, RNA in situ) PMID:20956555; (TS19, northern) PMID:9006082; 4 more
- Ei24: (TS18, northern) PMID:10965130; (TS25, northern) PMID:10965130; 3 more
- Pik3c3: (TS09, RNA in situ) PMID:21283715
- Lepr: (TS18, northern) PMID:8616721; (TS23, RT-PCR); 4 more
- Cwc22: (TS13, RNA in situ) PMID:18973680; (TS11, RNA in situ) PMID:18973680
- Zfp868: (TS06, knock-in reporter) PMID:26142281
- Hoxb3os: (TS20, RT-PCR) PMID:20515659
- Bmp1: (TS23, northern) PMID:7798260; (TS22, RNase protection) PMID:8174772; 14 more
- Myh7: (TS20, northern) PMID:16217033; (TS23, RT-PCR) PMID:16124007; 2 more
- Armcx5: (TS17, RNA in situ) PMID:22569362
- Rpsa: (TS23, RT-PCR)
- Fgfr3: (TS20, RT-PCR) PMID:19383940; (TS20, RT-PCR) PMID:17304337; 13 more
- Hmgb2: (TS24, RNA in situ) PMID:15226823; (TS17, RNA in situ) PMID:21384471
- Cyp20a1: (TS10, RT-PCR) PMID:12745259; (TS25, RT-PCR) PMID:12745259; 2 more
- Pou5f1: (TS09, RNA in situ) PMID:15507119; (TS09, RNA in situ) PMID:27226536; 86 more
- Ilk: (TS23, RT-PCR); (TS24, RNA in situ) PMID:15226823; 4 more
- Nsun7: (TS17, RNA in situ) PMID:23816522; (TS13, RNA in situ) PMID:23816522; 3 more
- Col12a1: (TS23, northern) PMID:10419532; (TS18, northern) PMID:10419532; 2 more
- Ndn: (TS20, RT-PCR) PMID:24039599; (TS20, western) PMID:24039599; 3 more
- Hdnr: (TS12, RT-PCR) PMID:31784461
- Dmpk: (TS16, RNA in situ) PMID:24039817
- Prdm6: (TS13, northern) PMID:17662997; (TS11, northern) PMID:17662997; 3 more
- Asxl1: (TS17, RNA in situ) PMID:16412590; (TS18, RNA in situ) PMID:16412590
- Nsun3: (TS13, RNA in situ) PMID:23816522; (TS11, RNA in situ) PMID:23816522
- Srgap2: (TS22, RT-PCR) PMID:17540781
- Il6: (TS19, RT-PCR) PMID:29330412; (TS17, RT-PCR) PMID:29330412
- Htr4: (TS17, RT-PCR) PMID:28031476
- Akap17b: (TS11, RT-PCR) PMID:17302988
- Atp6v1b1: (TS23, RNA in situ) PMID:21267068; (TS25, RT-PCR) PMID:17971301
- Ncoa4: (TS15, western) PMID:20354146; (TS22, RT-PCR) PMID:20354146; 17 more
- Elk3: (TS20, northern) PMID:8892757; (TS13, RT-PCR) PMID:25802403; 3 more
- Ccdc47: (TS15, western) PMID:25009997
- Gsta4: (TS13, RNA in situ) PMID:18973680; (TS11, RT-PCR) PMID:15831471; 1 more
- Grem1 (gremlin 1, DAN family BMP antagonist): (TS19, RNA in situ) PMID:26238476
- Mir434: (TS24, RT-PCR) PMID:26138477
- Htr3a: (TS23, RT-PCR); (TS17, RT-PCR) PMID:28031476
- Rps2: (TS20, northern) PMID:3405219; (TS16, northern) PMID:3405219
- Scara5: (TS10, northern) PMID:23499552; (TS25, northern) PMID:23499552; 2 more
- H1f10 (H1.10 linker histone): (TS13, immunohistochemistry) PMID:28766996; (TS11, RNA in situ) PMID:18973680; 3 more
- Abcc3: (TS21, RT-PCR) PMID:33490088
- Armcx6: (TS17, RNA in situ) PMID:22569362
- Prkaa1: (TS20, western) PMID:20399150
- Mrpl39: (TS26, RT-PCR) PMID:12466854; (TS20, RT-PCR) PMID:12466854; 5 more
- Pmaip1: (TS13, RT-PCR) PMID:22402282; (TS13, RT-PCR) PMID:18246078; 1 more
- Mixl1: (TS13, RT-PCR) PMID:30297694; (TS13, RT-PCR) PMID:11084649; 5 more
- Phf14: (TS18, northern) PMID:22730381; (TS10, northern) PMID:22730381; 3 more
- Faf1: (TS23, RT-PCR)
- Col3a1: (TS15, western) PMID:10995453
- Mfng: (TS17, RT-PCR) PMID:19479951
- Fap: (TS18, RT-PCR) PMID:9139873; (TS25, RT-PCR) PMID:9139873; 4 more
- Slc23a1: (TS23, RNA in situ) PMID:21267068
- Serp1: (TS20, RT-PCR) PMID:20197277
- Lamb1: (TS16, RT-PCR) PMID:23472759; (TS20, northern) PMID:8359228; 3 more
- Alg14: (TS13, RT-PCR); (TS11, RT-PCR); 1 more
- Ncor1: (TS13, RT-PCR) PMID:10753524; (TS15, RT-PCR) PMID:10753524; 2 more
- Idh3b: (TS22, RNA in situ) PMID:17626619
- Satb1: (TS24, RNA in situ) PMID:15226823
- Brd2: (TS15, RT-PCR) PMID:19362612; (TS13, northern) PMID:9811568; 4 more
- Chi3l1: (TS10, RT-PCR) PMID:25294623; (TS23, RT-PCR) PMID:25294623; 2 more
- Mybl1: (TS17, northern) PMID:7813437; (TS22, northern) PMID:7813437; 5 more
- Raet1d: (TS10, RT-PCR) PMID:10894171
- Prdm13: (TS19, RT-PCR) PMID:19050759
- Itgb1: (TS22, northern) PMID:8821033; (TS15, RT-PCR) PMID:25084151; 10 more
- Enpp2: (TS13, RT-PCR) PMID:16782887; (TS13, RT-PCR) PMID:16829511; 7 more
- Cxcl1: (TS13, RT-PCR) PMID:11444905; (TS15, RT-PCR) PMID:11444905; 4 more
- Ascc3: (TS26, RT-PCR) PMID:28609438; (TS17, RT-PCR) PMID:28609438
- Pak1 (p21 (RAC1) activated kinase 1): (TS11, RNA in situ) PMID:18973680; (TS13, western) PMID:31402636; 1 more
- Lrpap1 (low density lipoprotein receptor-related protein associated protein 1): (TS21, northern) PMID:7514554; (TS23, RNA in situ) PMID:7514554; 7 more
- Med13 (mediator complex subunit 13): (TS13, northern) PMID:12093747; (TS19, northern) PMID:12093747; 7 more
- Exosc9: (TS09, RT-PCR) PMID:37940010; (TS07, RT-PCR) PMID:37940010; 3 more
- Pax8: (TS19, RNase protection) PMID:8413205; (TS15, RT-PCR) PMID:35645295; 5 more
- Nfatc1: (TS25, northern) PMID:9388475; (TS23, northern) PMID:9388475; 2 more
- Svep1: (TS20, knock-in reporter) PMID:24194600
- Rer1: (TS20, knock-in reporter) PMID:24194600
- Ska2: (TS11, RT-PCR); (TS20, knock-in reporter) PMID:24194600; 2 more
- Ehd4: (TS15, western) PMID:26884322; (TS17, western) PMID:26884322; 5 more
- Calcoco1: (TS11, RNA in situ) PMID:18973680; (TS13, RNA in situ) PMID:18973680
- Cdc73: (TS24, immunohistochemistry) PMID:18212049; (TS20, immunohistochemistry) PMID:18212049
- Traf3 (TNF receptor-associated factor 3): (TS24, northern) PMID:8660894; (TS24, northern) PMID:9507120; 26 more
- Rdh1: (TS17, RNA in situ) PMID:11562362; (TS10, northern) PMID:11562362; 6 more
- Ogfod2: (TS15, RNA in situ) PMID:20178780; (TS15, RT-PCR) PMID:20178780
- Myh6: (TS14, RT-PCR) PMID:9389458; (TS13, RT-PCR) PMID:9876177; 2 more
- Lrrc41: (TS24, RNA in situ) PMID:15226823
- Phox2a: (TS09, RT-PCR) PMID:24677751; (TS11, RT-PCR) PMID:24677751
- Golgb1: (TS19, RNA in situ) PMID:28509431; (TS17, RNA in situ) PMID:28509431; 1 more
- Pak2: (TS15, western) PMID:21499899
- Itgb4: (TS23, RT-PCR)
- Eef1akmt2: (TS20, knock-in reporter) PMID:24194600
- Kcnj15: (TS15, RT-PCR) PMID:12466854
- Lox: (TS18, RT-PCR) PMID:40096611; (TS26, RT-PCR) PMID:40096611
- Supt4b: (TS25, RT-PCR) PMID:9776760
- Nedd4: (TS24, RNA in situ) PMID:15226823; (TS20, immunohistochemistry) PMID:11042109
- Zfp296: (TS10, RT-PCR) PMID:11063263
- Zmiz2: (TS15, RNA in situ) PMID:18053775; (TS20, knock-in reporter) PMID:24194600; 2 more
- Lats2: (TS15, RT-PCR) PMID:19289085; (TS11, RNA in situ) PMID:18973680; 1 more
- Pdpn: (TS17, RT-PCR) PMID:15882861; (TS21, western) PMID:18265012
- Wdr46: (TS09, RT-PCR) PMID:15112104; (TS16, RT-PCR) PMID:15112104
- Nap1l5: (TS17, RT-PCR) PMID:20168089
- Hhat: (TS10, northern) PMID:15075292; (TS17, RNA in situ) PMID:15075292; 2 more
- Trp53bp1: (TS20, immunohistochemistry) PMID:25294941
- Llgl2: (TS20, knock-in reporter) PMID:24194600
- Fitm2: (TS20, knock-in reporter) PMID:24194600
- Smim48: (TS13, RNA in situ) PMID:18973680; (TS11, RNA in situ) PMID:18973680
- Nf2: (TS23, RT-PCR) PMID:7981675; (TS11, RNA in situ) PMID:16894610; 26 more
- Gucy2g: (TS23, RT-PCR) PMID:14713286; (TS25, RT-PCR) PMID:14713286; 2 more
- Slc5a3: (TS15, RNA in situ) PMID:12466855
- Slc7a14: (TS23, RNA in situ) PMID:21267068
- Arhgap31: (TS24, RNA in situ) PMID:15226823
- Golga1: (TS13, immunohistochemistry) PMID:23639725
- Vangl1: (TS22, RNA in situ) PMID:16487141; (TS17, RNA in situ) PMID:16487141
- Septin3: (TS21, northern) PMID:10446280; (TS15, northern) PMID:10446280; 5 more
- Ctla2a: (TS15, northern) PMID:11829493; (TS13, northern) PMID:11829493
- Slc2a1: (TS12, RNA in situ) PMID:1289053; (TS15, RT-PCR) PMID:19703439; 22 more
- Rrbp1: (TS21, RT-PCR) PMID:11167022
- Fgf13: (TS11, RT-PCR) PMID:17697936
- Ier2: (TS19, RNA in situ) PMID:26238476
- Myom2: (TS13, RNA in situ) PMID:22008794; (TS12, RNA in situ) PMID:22008794
- Vezf1: (TS20, western) PMID:15882861; (TS15, northern) PMID:9986727; 9 more
- Fgf1: (TS21, northern) PMID:2318343; (TS24, northern) PMID:8170478; 5 more
- Cyp4b1: (TS25, RT-PCR) PMID:12745259; (TS25, RT-PCR) PMID:15752708; 4 more
- Atp2b1: (TS26, RNA in situ) PMID:10434059; (TS11, RT-PCR); 6 more
- Dand5: (TS12, RT-PCR) PMID:29992973; (TS12, RNA in situ) PMID:20643351; 2 more
- Ldlr: (TS10, RT-PCR) PMID:15265030; (TS25, RT-PCR) PMID:15265030; 4 more
- Nfx1: (TS20, RNA in situ) PMID:12047746; (TS13, RT-PCR) PMID:12047746; 3 more
- Ndp: (TS20, RNA in situ) PMID:8789439; (TS26, RNA in situ) PMID:8789439; 1 more
- Wbp4: (TS26, western) PMID:12756295
- Bax: (TS15, RT-PCR) PMID:11290297; (TS15, RT-PCR) PMID:21730163; 8 more
- Tomm20: (TS11, immunohistochemistry) PMID:40450688
- Btf3l4: (TS23, RNA in situ) PMID:21267068
- Litaf: (TS23, northern) PMID:15025820; (TS18, northern) PMID:15025820; 2 more
- Plat: (TS22, northern) PMID:7743938; (TS24, northern) PMID:7743938; 18 more
- Ift27: (TS15, RT-PCR) PMID:27340223
- Ttc9b: (TS24, RNA in situ) PMID:15226823
- Rtcb: (TS11, RT-PCR) PMID:9811942; (TS20, RT-PCR) PMID:20510672; 1 more
- Cblc: (TS25, northern) PMID:11162497; (TS18, northern) PMID:11162497; 3 more
- 4930563E22Rik: (TS20, knock-in reporter) PMID:24194600
- Dock1: (TS16, northern) PMID:18820033; (TS20, northern) PMID:18820033
- Ttyh1: (TS11, immunohistochemistry) PMID:20568244
- Slc1a1: (TS23, RT-PCR)
- Chd3: (TS23, RNA in situ) PMID:21267068
- Phlda3: (TS15, RT-PCR) PMID:10594239
- Traip (TRAF-interacting protein): (TS13, RT-PCR) PMID:17927961; (TS08, RT-PCR) PMID:17927961; 26 more
- Cebpd: (TS17, northern) PMID:12175512; (TS20, RT-PCR) PMID:20035012; 6 more
- Otx2: (TS10, RNA in situ) PMID:7607086; (TS10, RNA in situ) PMID:25511461; 91 more
- Slc35b3: (TS23, RNA in situ) PMID:21267068
- Mrpl17: (TS13, RT-PCR) PMID:32987154; (TS09, RT-PCR) PMID:35726782; 4 more
- Dmbt1: (TS23, northern) PMID:10444583; (TS18, northern) PMID:10444583; 2 more
- Efna2: (TS07, RT-PCR) PMID:17039519
- Bex4: (TS20, knock-in reporter) PMID:24194600
- Serpinc1: (TS13, RT-PCR) PMID:11154109; (TS17, RT-PCR) PMID:11154109; 7 more
- Cebpb: (TS13, RT-PCR) PMID:27731369; (TS11, RT-PCR) PMID:15005571
- Gck: (TS15, RT-PCR) PMID:7665557; (TS23, RT-PCR)
- Rps5: (TS20, RT-PCR) PMID:12466854; (TS26, RT-PCR) PMID:12466854; 2 more
- Clip1: (TS15, RNA in situ) PMID:20178780
- Krt9: (TS20, knock-in reporter) PMID:24194600
- P4ha1 (procollagen-proline, 2-oxoglutarate 4-dioxygenase (proline 4-hydroxylase), alpha 1 polypeptide): (TS25, RT-PCR) PMID:41999892; (TS17, RT-PCR) PMID:41999892; 8 more
- Kcnh1: (TS23, RT-PCR)
- Mef2c: (TS15, RT-PCR) PMID:10395786; (TS15, RT-PCR) PMID:25084151; 5 more
- Pik3cb: (TS23, northern) PMID:11919689; (TS25, northern) PMID:11919689; 2 more
- Pja1: (TS10, northern) PMID:9393880; (TS18, northern) PMID:9393880; 2 more
- Vwf: (TS23, northern) PMID:16956626; (TS17, northern) PMID:16956626; 20 more
- Serf2: (TS21, western) PMID:37130781
- Ackr5 (atypical chemokine receptor 5): (TS23, northern) PMID:9808778; (TS18, northern) PMID:9808778; 1 more
- Amph (amphiphysin): (TS13, RNA in situ) PMID:18973680; (TS11, RNA in situ) PMID:18973680
- Lamtor3: (TS24, RNA in situ) PMID:15226823
- Hoxa9: (TS19, RT-PCR) PMID:28188179; (TS11, RT-PCR) PMID:25099890; 18 more
- Mia2: (TS14, RT-PCR) PMID:33230114; (TS12, RT-PCR) PMID:33230114; 1 more
- Mrpl30: (TS11, RT-PCR) PMID:32987154; (TS13, RT-PCR) PMID:32987154
- Or8u3: (TS24, RNA in situ) PMID:17350283
- Lcp1: (TS20, knock-in reporter) PMID:24194600; (TS23, RNA in situ) PMID:21267068
- Stk38: (TS20, knock-in reporter) PMID:24194600
- Rnh1: (TS13, RT-PCR) PMID:29408805; (TS12, RT-PCR) PMID:29408805
- Cpa1: (TS22, RT-PCR) PMID:9291463; (TS20, RT-PCR) PMID:9291463; 1 more
- Eng: (TS17, RT-PCR) PMID:15882861; (TS25, RT-PCR) PMID:15342483; 3 more
- Il11ra1: (TS26, RT-PCR) PMID:8973540; (TS17, northern) PMID:8662802; 3 more
